GO term: acetylcholine receptor binding
Species: Sus scrofa
Database: Gene Ontology annotations
Description: Binding to an acetylcholine receptor.
Identifier: GO:0033130
Parent terms: is a signaling receptor binding
Aspect: molecular function
Evidence codes: IBA biological aspect of ancestor; IEA electronic annotation

Genes annotated directly (5):
- A0A5G2R6Q7: enables, IBA
- LY6H (lymphocyte antigen 6 family member H): enables, IBA
- LYNX1 (Ly6/neurotoxin 1): enables, IBA; IEA
- LYPD2: enables, IBA
- PSCA (prostate stem cell antigen): enables, IBA; IEA
